Disease: Abnormality of the antihelix
Species: Homo sapiens
Database: DisGeNET, all sources
UMLS: C4021395
Class: Anatomical Abnormality

Score 0.1 to 0.3 (17):
EVC, EYA1, FGFR3, FGFR2, FOXG1, LIG4, MECP2, PAX1, TWIST1, EFTUD2, RAB3GAP1, KAT6B, RAB3GAP2, NSUN2, XYLT2, EVC2, KCTD1
